Organism: Homo sapiens
Source: GenCC gene-disease validity submissions

Genes (1):
- HIBADH (3-hydroxyisobutyrate dehydrogenase): limited (autosomal recessive, ClinGen) PMID:27120461 PMID:34176136; limited (autosomal recessive, PanelApp Australia) PMID:34176136

Disease: 3-hydroxyisobutyric aciduria
Identifier: MONDO:0009371
